Phenotype: Decreased circulating complement factor H concentration
Species: Homo sapiens
Database: Human Phenotype Ontology gene annotations
Description: Concentration of the complement component factor H in the blood circulation below the lower limit of normal.
Identifier: HP:0005369
Synonyms: Decreased serum complement factor H
Parent terms: is a Reduced circulating complement concentration

Genes with this phenotype in their diseases (4):
- CFH (complement factor H): complement factor H deficiency (OMIM:609814); hemolytic uremic syndrome, atypical, susceptibility to, 1 (OMIM:235400)
- CFHR3 (complement factor H related 3): hemolytic uremic syndrome, atypical, susceptibility to, 1 (OMIM:235400)
- CFI (complement factor I): complement factor I deficiency (OMIM:610984)
- CFHR1 (complement factor H related 1): hemolytic uremic syndrome, atypical, susceptibility to, 1 (OMIM:235400)
